Organism: Mus musculus
Source: Enrichr library MGI Mammalian Phenotype 2017
Set type: genes associated with a phenotype

Genes (81):
Por, Axin1, Bmp5, Bmper, Cdx2, Chuk, Csf1, Cyld, Cyp26a1, Cyp51, Dact1, Dll1, Dll3, Dnase1l2, Dot1l, Epha2, Fgf3, Fgf9, Fgfr1, Fgfr3, Fzd7, G3bp1, Gdf11, Gusb, Hes7,
Hfe, Hoxc12, Htr1f, Igf2r, Ihh, Irf6, Irs1, Jdp2, Lepr, Lfng, Lmx1a, Lrp6, Map3k7, Mesp2, Mthfr, Ndfip1, Nkx3-2, Myc, Noto, Nppc, Npr2, Nsdhl, Pappa2, Papss2, Pard3,
Pax1, Phex, Pofut1, Prickle1, Psen1, Ptch1, Ripk4, Ripply2, Ror2, Rpl24, Rpl31, Rpl38, Scube3, Selenop, Sestd1, Sfn, Slc13a1, Ssbp3, Tacc3, Tbx6, Tcf15, Tfpi, Thra, Thrb, Trip13,
Twsg1, Vangl2, Wnt5a, Xrcc2, Zbtb16, Zic3

Set: MP:0000592 short tail
